# Potocki-Shaffer syndrome

Organism: Homo sapiens
Source: Orphanet rare diseases and associated genes

A rare partial autosomal monosomy characterized by global developmental delay, intellectual disability, multiple cartilaginous exostoses, and craniofacial anomalies (such as brachycephaly, biparietal foramina, large fontanels, craniosynostosis, ptosis, epicanthic folds, prominent nasal bridge with broad, depressed nasal tip, hypoplastic nares, short philtrum, downturned upper lip, and micrognathia). Additional reported features include behavioral abnormalities, myopia, strabismus, and sensorineural hearing loss, among others.

Associated genes (3):
- PHF21A (PHD finger protein 21A): role in the phenotype, PMID:22770980
- EXT2 (exostosin glycosyltransferase 2): role in the phenotype, PMID:15852040
- ALX4 (ALX homeobox 4): role in the phenotype, PMID:15852040

Identifier: ORPHA:52022
Parent terms: is a Partial deletion of the short arm of chromosome 11 syndrome; is a Multiple congenital anomalies/dysmorphic syndrome-intellectual disability; is a Genetic multiple congenital anomalies/dysmorphic syndrome-intellectual disability
